# TG(22:0/18:2(9Z,12Z)/18:4(6Z,9Z,12Z,15Z))

Organism: Homo sapiens
Source: Harmonizome dataset HMDB Metabolites of Enzymes
Set type: metabolite
Association: protein-metabolite associations by manual literature curation
Measurement: association by literature curation

Genes (34):
- APOA1 (apolipoprotein A1)
- APOA4 (apolipoprotein A4)
- APOA5 (apolipoprotein A5)
- APOB (apolipoprotein B)
- APOC3 (apolipoprotein C3)
- APOE (apolipoprotein E)
- CD36 (CD36 molecule (CD36 blood group))
- CEL (carboxyl ester lipase)
- CES1 (carboxylesterase 1)
- CETP (cholesteryl ester transfer protein)
- CPT1A (carnitine palmitoyltransferase 1A)
- CPT1B (carnitine palmitoyltransferase 1B)
- CPT2 (carnitine palmitoyltransferase 2)
- DGAT1 (diacylglycerol O-acyltransferase 1)
- DGAT2 (diacylglycerol O-acyltransferase 2)
- LIPA (lipase A, lysosomal acid type)
- LIPC (lipase C, hepatic type)
- LIPE (lipase E, hormone sensitive type)
- LIPF (lipase F, gastric type)
- LIPG (lipase G, endothelial type)
- LPL (lipoprotein lipase)
- MGLL (monoglyceride lipase)
- MOGAT1 (monoacylglycerol O-acyltransferase 1)
- MOGAT2 (monoacylglycerol O-acyltransferase 2)
- MOGAT3 (monoacylglycerol O-acyltransferase 3)
- MTTP (microsomal triglyceride transfer protein)
- P4HB (prolyl 4-hydroxylase subunit beta)
- PLB1 (phospholipase B1)
- PNLIP (pancreatic lipase)
- PNLIPRP1 (pancreatic lipase related protein 1)
- PNLIPRP2 (pancreatic lipase related protein 2 (gene/pseudogene))
- PNPLA3 (patatin like domain 3, 1-acylglycerol-3-phosphate O-acyltransferase)
- PNPLA4 (patatin like domain 4, phospholipase and triacylglycerol lipase)
- SLC27A1 (solute carrier family 27 member 1)

Link: http://www.hmdb.ca/metabolites/HMDB46650
